microRNA set: Plag1
Species: Mus musculus
Database: miEAA, NPInter mature

microRNAs (10):
mmu-miR-880-3p, mmu-miR-135b-5p, mmu-miR-582-3p, mmu-miR-710, mmu-miR-697, mmu-miR-337-3p, mmu-miR-470-3p, mmu-miR-141-3p, mmu-miR-148a-3p, mmu-miR-135a-5p
